Nr5a2
Mus musculus (genes given as human orthologs), Harmonizome dataset JASPAR Predicted Mouse Transcription Factor Targets 2025

nuclear receptor subfamily 5, group A, member 2.  (NCBI Entrez Gene Database, 2494)

Link: https://ncbi.nlm.nih.gov/gene/26424
Set type: transcription factor
Association: target gene-transcription factor associations predicted using known transcription factor binding site motifs
Measurement: association by computational motif search

Genes (2500):
SPIN2B, SYCP3, PRAMEF7, VN1R5, KLK1, DEFA6, EIF1AY, PRL, SSX4B, FBXW12, FAM9B, ALYREF, LOC107987479, SERPINB9, OR14C36, SPOP, H2BC13, CYP3A5, ZNF34, OR5P2, IFNA7, OR4C15, OR5B3, RBMY1D, CWC22,
ZNF429, OR8G5, CD300LF, H1-7, CSTA, KRTAP4-5, CLDN34, OR7A17, CDC5L, MRGPRX1, SERPINA3, ORM2, MSANTD5, OAS1, SLCO1A2, SIRPB1, CD209, S100A9, OR2AG2, KHDC1L, OR4A16, HSD3B1, CHIA, SLC22A9, GZMB,
SLC38A1, OR8K3, RNASE3, PRSS2, MAGEA10, POTEA, OR10A3, AOC1, DYNLT1, OBP2B, H2AL3, CES2, KRTAP4-3, MIER3, H2BC4, ST6GALNAC1, NLRP4, CLEC2D, RTL8C, ETS2, CYP4F8, GAL3ST3, SPATA31F1, LPA, H2AC4,
TXNDC8, ENTPD4, OR5AN1, SULT2A1, LILRB5, IFT70B, GAPDH, APOL3, KLRC1, OR2H1, ZNF44, CDH15, KRTAP10-11, UGT1A7, GBP6, MAGEB6, KLRB1, OR5K4, OR10G2, OR5AC2, RNF7, CABCOCO1, NADK, XYLB, RNF213,
SERPINB1, ALPP, DEFB123, CLEC4M, RDH16, OR6C70, CYP4F12, H4C15, CLEC4C, AKR1B10, FAM177A1, CLCA4, REG1B, RB1CC1, ZNF845, OR5H15, CAPZA1, DDX59-AS1, ARPC1B, ABCB1, C1QA, TMEM191B, OR10AD1, SLC25A41, SLC6A20,
ZG16B, SGCA, FXYD1, PLEKHG3, PTGES, AZIN2, QARS1, IL17B, TTC22, SCO2, PHF11, SPATA31H1, KRT6C, SAP25, OR8B12, USH1C, PRR23B, CLCNKA, TRIM43B, OR10AG1, SLC60A2, CST9L, OXA1L, TAC4, GSDMC,
IDI2, SERPINA2, OR4K15, OR51Q1, KCTD7, CXCL10, CD81, SAP18, SMARCD1, LOC112694756, FANK1, MFAP1, VDAC2, CD200R1, OR4D10, OR1A2, CYP2A7, LY6S, CES1, OR3A1, RPL8, FMO4, EBF2, OR2AP1, OR10H2,
HBE1, DKK4, NAGS, ACSL6, OR5K3, ONECUT3, GSTA5, CYP4F2, STARD10, RIN1, REG1A, OR14A2, PLEKHG5, PFN4, CST3, SNX3, LZTS1, CXCL3, TMED6, TCIRG1, TNK2, DGKB, OR2W1, SRSF2, LAPTM4B,
DEFB115, DCAF12L2, DIDO1, NECAB1, MFSD11, PDZD2, SLC22A12, ATP5F1C, OR8B8, LIM2, BACE1, PEBP4, MMP1, MVB12A, FABP4, ZNF7, GLT6D1, ZCCHC12, MCRIP2, NAT8, DEFB105B, SAXO1, PRM2, OR4C45, PIGR,
MINAR2, ALKBH5, TMEM70, PLPPR2, PZP, H1-5, LRRC26, A4GNT, ZNF780A, XRCC6, CD93, SLC16A11, PRNP, GARIN1A, SPEG, GALP, METAP2, C4A, UCHL3, TCP10L, ADHFE1, TEX13B, RCAN1, OXTR, MAP3K21,
ACOT1, TP53RK, GPX2, LGALS3, ARL14, IRGM, ARL14EPL, LCN12, ZSWIM1, SMIM40, PSKH1, FPR1, ARL13A, RPS14, ITSN2, PSMD1, SLC28A2, DUSP28, DPEP2, SOAT2, GPR35, NPRL3, TEX35, ZNF561, TREML4,
FAM185A, SYT15, IPCEF1, POLR1A, OR2AJ1, MAGEB2, FPR2, ZNRF1, BLCAP, SPAM1, CTAG1B, CLDND2, DNAAF3, OR7G2, MROH1, OR4C16, SLFN12L, FOXB1, SND1, SENP2, SLC25A21, HSPA1B, PLIN4, GSTM1, TSR3,
GNPTG, HYPK, CCL21, CKMT2, MPC1, CENPT, ECH1, ACTN3, MED12, BPIFA1, CD52, PRICKLE1, HCN2, ADGRG1, SYNE4, SLC24A1, OR4S2, OR6B3, ZKSCAN5, SUN3, GGA1, SCD, GNPNAT1, GJA8, ZNF324B,
TNFRSF14, SLCO1B1, MPLKIP, ACKR4, EID2B, CPA2, GOLT1A, CEP70, SLC25A5, MRPL40, GALT, FSCN3, SIAH1, PRPH2, TWNK, TAS2R10, BLK, KIN, NLRP1, SLFN11, DYRK1B, TSLIG3B, SLC35E2B, OR6X1, DYNC1I2,
ALDH1A3, SCART1, MRPL20, ITPKA, CXXC1, SOD2, CNGB1, BIRC7, FAM53C, CABP2, SLC35E1, MANSC4, CD300C, DSC3, SDHAF3, DEFB132, TRIM72, RNASE12, C1QTNF5, SESN3, C1R, NOTCH1, SLC7A8, NHP2, SDSL,
ENO1, OR8H3, RAB23, ARMC9, H2AB2, SPACDR, TMEM52, NRP1, HLA-DMB, SLC26A6, ANG, USP48, CDC6, TMPRSS11A, DHX32, SFPQ, OR2A1, SNRPC, CD59, FBXO15, ALPK2, KISS1, SEL1L2, TUB, OCIAD2,
TSEN15, NHLRC1, PMEL, NOX1, RPLP2, FDX1, ZNF775, UQCR11, LHFPL5, NR4A1, PITRM1, CCDC187, ATF7IP, PEX16, LARGE2, MUC5B, PHB1, ABCF1, ERMAP, SPINK4, CYP8B1, UBQLN3, CUZD1, UCMA, GCM1,
CELA3A, PRDX5, WDCP, SPHKAP, NGEF, GAS2L2, PLEKHA2, CCL8, C1QTNF6, ATF7IP2, PTPMT1, SF3B4, TRIM5, PCDHB6, DEFB129, NR0B2, FTL, LRRC24, TNNI3, RPLP1, CSRP1, EXOC8, CASP9, OR5D3, SLC4A1,
PRICKLE3, TMEM147, GPATCH4, SLC5A8, PRIMPOL, CASP3, MIEF2, CD63, GNAT2, ARTN, GPR37, MECOM, CRYBB1, NCBP3, PSMC3, SGO2, GM2A, RHOD, LITAFD, TCEAL6, GLMN, B3GNT7, CYCS, KCTD13, HS3ST2,
FAM163A, PCK1, LAMA4, COX7C, MMACHC, CALHM3, TBXA2R, ASF1B, SOX11, HPD, POPDC3, EDN3, TRMU, KLHDC8B, DEFB4B, TEX22, TNFRSF18, LRPPRC, SH2D3C, PSMA3, ALDH1L2, CCDC146, ACAD10, CA6, YWHAH,
MANBA, SLC6A3, OR7D4, DPP4, TMEM210, TPD52L3, STOX2, KATNBL1, NPDC1, XCL1, SLC12A6, GSR, CBR1, PNPLA5, SH3YL1, NDUFAB1, MROH7, RORA, CD55, AGR3, ACTL9, PNMA8B, TMEM267, IMPG1, MLLT11,
MIURF, ARHGAP9, CLEC10A, GGH, SBK2, ITGA7, STYXL2, CRISP3, SECTM1, KRTAP4-12, ALPK3, KCNRG, GSTT4, KRT80, COPS2, CDRT4, APOC3, PEPD, CCDC54, ADAMTSL1, BTNL2, GHRL, LHX3, OR2T5, EPS15L1,
FASN, SERPINA1, OR4F17, TANK, TAAR8, CATSPER1, SERPINB6, UNC93A, VPS13C, ACSM5, ACSBG1, TNFSF14, DBR1, BCL7B, EEF2K, COPS6, CCNL2, ASH2L, OXT, ITGA11, VWA3A, NKTR, PRX, DMTF1, GPR161,
PNMA8A, DEFB135, KRT27, PLPP3, RDH13, PLA2G2A, SPMIP6, HSPB7, ZNF280B, ZNF536, MYH7B, CCDC157, SF3A1, OR56B2, CEP89, FAAP24, COX5B, MYBBP1A, CERS6, CERS2, CD27, LPO, CKS1B, RASL11A, ACTG2,
WDR55, SPPL2B, SPATS2L, BSPRY, EIF4G3, NUDT13, TRIM13, OMP, FAM107A, ATP10B, CHAF1B, APOLD1, WSB2, PML, SACK1C, RNF20, DEGS1, GALNTL5, LARP4, MRPL41, CNDP1, TTLL2, OR2A14, LASP1, ABCG4,
LYPD8, POLR1B, PSMD3, GCC1, KRTAP13-3, TAAR1, LRRK2, CASTOR1, SMOX, DOHH, HIRA, TSPAN17, AVPR2, SMIM44, BSDC1, NPPC, STEAP2, ADGRB1, LNX1, HHIPL2, PPP4C, CTSK, OSBPL7, LRRC15, BCAS2,
REEP5, CAVIN1, CCM2, KRTAP11-1, EIF3A, CHGA, SOX15, ITPRIPL2, IER3IP1, BAG6, BCKDK, FAM149A, MSRB1, TRIP6, EGFL7, BTRC, SMCO1, HSD11B2, UNC13B, ACOT6, TINAGL1, ITGB3BP, TACC3, GPX6, PRR22,
SCNN1A, ALLC, ZKSCAN4, PDE6G, ZGPAT, PCDHA6, SLC18A2, CPA4, FAM86B1, OR52N2, TSSK4, FAM240A, CALML5, STIMATE, FKBP14, LSMEM2, KCNMB3, CCL23, PANK3, FAM163B, TRAIP, BHMT, OR56B1, MRAP2, VCAM1,
UPP1, HAPLN4, UCP3, MICOS10, PROC, TMPRSS4, TKTL2, CKB, EPX, CCN6, TLR9, SLC23A1, RRN3, RFPL4AL1, SAMD8, MUC16, MUCL3, CIAO1, DPAGT1, COPG1, SLC25A18, BEAN1, TIMELESS, RPUSD2, OPRM1,
ABL1, SH3BGRL, NLGN3, TPM3, MRPS34, ANGPTL8, NCBP2, NCBP2AS2, LRRC14B, MRPL37, OR1N1, TDRD5, HOMER2, PHKA2, SLC25A3, GABARAP, FAM228B, PAQR7, NDUFS8, CRTAM, MPEG1, MYH15, RAB37, NSUN6, RAP1GAP,
ELL2, COA6, PIGH, SEMG2, SIRAL2, DHDDS, PRR14, ZNF354A, XKR8, CFAP77, SMIM26, TMSB10, CES4A, MEP1B, ZNF474, TMEM37, PRSS27, UPK1B, STARD4, SNTA1, EEF2, HAVCR1, PPP1R9A, LCN6, NUTM1,
TBC1D10C, SYT3, PDILT, ASB18, ABCC12, HNRNPL, ACOT9, MITF, PM20D1, OAZ2, HSP90AB1, IGSF23, SEC22C, MICA, COL19A1, PPP1R3G, OR5V1, RIMBP2, PPP1R9B, BRD7, LRIG3, GRAMD1A, NTN5, PPP6R3, ELANE,
NDFIP1, SRSF1, SUMO2, CYP1A1, COL6A1, GPD1, SUN5, OXCT2, TMEM259, CSF2, PPM1F, RNASEK, MLXIPL, ZNF8, CD19, TIRAP, TESK1, GHRH, TBCB, POLR2I, ITGA2B, MRPL58, SBDS, TYW1, TIPIN,
CDV3, TRAPPC2, ANTXR1, FEM1C, IL2RA, MTOR, LAMB3, NDUFAF6, MISP, FUOM, PURB, HNRNPC, AVIL, MMP25, MLC1, CCDC160, SLC22A5, IFT38, CHIT1, DEDD2, EFCAB11, DIP2C, COMMD9, TBC1D7, INHBC,
ASPG, TERT, IL27, IGFBP6, TMEM230, SIRT7, SPATA2L, MSL3, KRT25, DNAH7, LYPLA1, SIGIRR, SLC25A37, STK24, SHISA5, PPP3R2, SYSRN, CDHR5, R3HDM2, TMEM150B, SFMBT2, ASPSCR1, TMC6, TMC8, RIMKLB,
MYH14, SLC48A1, ACOT12, GRB14, GABARAPL1, KERA, MAOB, TOR2A, CA5A, RPS28, NDUFA7, RAB2B, PRKAA2, TPRN, RAD51D, SLC5A2, TMEM204, SPATA32, ACD, CRIP3, MGST2, MAP4K5, LYZL6, ELOB, TBC1D13,
TREX1, HTR2C, POU2AF3, ELP5, REC8, UTS2B, PIKFYVE, LDHC, DTX3, TM4SF19, TRIM45, SLC36A1, TMEM14A, MS4A18, ISCA1, HSPBP1, RNF103, COL4A4, COL4A3, PSMD9, OR6C6, CXCR1, FBXL15, MATK, NXNL1,
H1-0, MFSD2A, PLA2G2E, DOK7, FAM110A, MRPL23, RAB19, SLC25A45, PUDP, MMP8, WDR43, RESP18, COMMD1, GIGYF1, ZMAT2, NCF2, KREMEN2, HOGA1, LAMTOR1, GLOD5, CCNYL1, FRMPD4, UBQLNL, CLDN6, OR1R1,
PHYH, DEF8, KCNJ15, COX6B1, VN1R4, ZBP1, OR4E1, ERP44, SMIM35, IGFLR1, CHRDL1, RGS8, ZNF831, CHIC1, DNASE1L3, MELK, NDUFC1, CEP55, FAM120A, ERCC1, RASGRF1, IFRD1, SEPSECS, ENPP7, ZNF787,
TNFSF13B, NAP1L4, KIAA1217, IFI44L, PRKCI, GPRIN3, IFT43, CNRIP1, SLC7A2, CDPF1, CAMKV, OC90, LLGL1, PPTC7, BPIFB2, C1QBP, B3GNT6, SCAMP3, ABCC6, RPL10L, BPIFB1, PLK1, GP9, SHMT1, SSU72,
CATSPERT, RNF138, ITM2B, M6PR, RBCK1, CHAMP1, MGRN1, CBY2, DTX2, PRR9, PRAM1, PPP2R1A, EMP2, ELF3, AADAC, SERPINB13, CATSPERE, DUSP12, ADSL, RAB3GAP1, TNIP2, WDR82, METRNL, NCOA4, S100A3,
SSB, C1S, RMND1, DQX1, SLCO2B1, CYP2J2, ZNF724, MS4A6A, OR11H4, CFAP73, RBP7, CLDN14, TLX1, LMNTD1, SLC35F3, TMEM87B, TUBB2A, POLR2F, CCDC42, BPIFA2, UCN2, TNFSF13, MRPL18, PXMP2, IKZF1,
CLEC12A, SRMS, ITIH1, FAM236B, SLC16A7, LIFR, ZNF395, TRIM40, KNCN, SLC27A2, ERG, GRPR, OR5D18, NCOA3, LDHD, TYW3, FAM221A, TBC1D10A, CRNN, LGALS8, FCAMR, PTRH1, UNC13D, MRNIP, IDUA,
APOBR, FAM237B, SOCS5, RHOT1, QRFPR, CRLF3, CRX, CLEC4F, KRT1, SLC2A2, CPLANE1, TRIM31, ECI1, MFSD6L, HOXB8, RBM25, ARB2A, OR4C46, SYNE1, PPT2, ABHD8, UBE2S, RCAN2, C3, ABCA5,
CHEK2, LRATD2, PDCD6, CLRN3, ARMCX2, XXYLT1, ENPP6, PRR15, RPL11, IGFN1, SDR9C7, OR52R1, ZNF892, ZNF189, PRPS1L1, TMEM235, FOS, HFE, TACR1, NAF1, CHEK1, USP43, RETNLB, MORN2, SYNGR2,
SSBP2, ADAM20, PAF1, GCDH, FA2H, NDUFA2, TCTA, RHOA, RNF113A, UTP6, ZNF345, RNASEH2A, VPS33A, OXLD1, CCDC137, FBLIM1, PPP1R2B, FAM170A, CLUH, SELENBP1, RINL, RRP1B, CLEC11A, SFXN5, PPT1,
CTSW, TMEM14C, PCDHB15, GRAP2, UGT3A2, RGS16, ABHD12B, ATXN7, PSMF1, DYDC1, DPH1, IL17RD, PCDHB14, MMRN2, IL12RB1, PCARE, IL17F, GBGT1, KMT2D, TLCD3B, IL11RA, SLC13A1, CDNF, OR4X2, INO80C,
C1QL4, FLVCR2, MCAT, TSPO, DERL2, KRT78, OR2W3, FKBP6, INSIG2, CDC42BPG, SNX14, RSPH1, SLC34A1, SMCO2, TCTN1, TEX51, HLTF, TRIOBP, STAT4, RTL6, ANK2, PCDHB5, ZC3H18, EPHX2, ZNF665,
CD96, APLP1, SDR42E1, KRT33A, MYADML2, FAM25G, AK2, NECTIN4, SNRNP200, GPNMB, PSMA7, MELTF, FOXD4, LRP8, GORAB, HLA-DOA, TMEM35B, OR10Q1, ERGIC3, ADGRG7, WFIKKN2, ALAD, CLCA2, CSTB, RCOR2,
MRPS25, GALK2, ARHGAP32, OR4C6, RNF183, PLA2G4C, P2RX2, CMC4, AHSA1, KCNK7, ADRM1, GSAP, WWOX, CDSN, GRXCR1, URI1, UXT, BDP1, DPPA5, COL25A1, H1-10, EIF1, COLEC12, ZBTB40, CMTM2,
CABLES2, MAST3, SLC17A4, DDRGK1, GMPS, WDR88, CRYL1, KIFAP3, F2RL2, AP3M2, IQCN, CLPSL2, LPIN1, IMP4, COMP, ESRRG, PLPPR3, TSPYL1, SERPINA9, CSF2RB, POM121L12, UCK1, ZNF623, RGS7BP, SRC,
TAS2R41, SLFN14, AQP6, IFNK, OR5T2, AGXT, NPSR1, ADGRE5, PPP1R3A, CCDC60, PINX1, ZMYND19, VEPH1, BATF3, EDA2R, ITGB1BP2, C8B, SH2B2, FGR, HOMEZ, ARL5C, UBL4A, TRPM1, CAPSL, GPR75,
GDA, MSH3, COMMD5, FPGS, SFTPA2, WFDC11, COL20A1, CFAP126, MYO3A, CSPG4, ETV3L, ICAM4, ABHD3, ADORA3, TMIGD3, GMNN, SBNO2, RBM17, RABEPK, HBA2, CMKLR1, ATP13A1, CPNE4, EPS8L1, SEPTIN12,
GLDN, FAM240B, NDUFB6, FAM131C, SNX29, EFNA2, TMEM35A, BECN2, ENPP4, TEX29, TSNAX, PLEKHB2, IFNG, TINAG, LY6G5C, ATXN2, BCL2A1, CC2D1A, OR11L1, VPS72, CYP2S1, FANCD2OS, PTPN1, IP6K1, ALDH5A1,
TTC39C, LDAF1, DEFB136, MPZ, CORO6, VPS13D, GIT2, P2RY4, RGS6, RBM18, HHATL, MLLT6, PTH2R, SLC13A2, BPHL, MEN1, ANAPC15, WTAP, NOVA2, RITA1, IL22, IFNL2, SUSD3, ATF4, SULT1A4,
ADRA1A, ABCA2, ABHD11, NELFB, AMBRA1, GTF2H3, EIF2B1, SWSAP1, ZNF771, PLAU, AP4E1, CTDSP2, ASS1, ANGPT1, FXYD2, FAM168B, TMEM120B, MED23, BSCL2, NECTIN3, TMCC3, CAVIN3, RLN3, ELFN1, DNAJB12,
ATG7, CHRND, HSPBAP1, CLPB, C1QTNF3, CHPT1, FOSL1, DDAH1, SCTR, RTN2, TAS2R3, GABPB1, EID2, SERPINB3, FBXO45, WDR53, CD180, YWHAE, TULP2, PTGDR2, NUP205, ROBO4, STX1A, KIFC1, PLOD1,
GLIPR1L2, ADAM30, ZNF233, TBX22, UBP1, DDX20, ZNF266, TMEM232, CEACAM20, IL25, TTLL3, FAM186B, HP1BP3, PTPRA, GHITM, CARMIL3, MRPL16, CTTN, TBC1D2, TNS4, DCT, SIGMAR1, EXOC3L1, PPP2R5A, OXGR1,
KRTAP26-1, D2HGDH, SLC26A1, TTC27, COG8, SLC25A12, M1AP, PSMB11, UQCRC1, CBR4, DPH7, ST8SIA5, NDUFS7, NPPB, DTD1, PCOLCE, PCDHB16, CCNB1, ISOC2, AUH, AURKA, HSD17B10, POLR3B, ANAPC7, MUC17,
TAFA2, P2RX1, SRSF5, MPP3, OR13D1, IFT172, SRSF3, PPP4R3C, FUNDC2, CCT6A, PTPN18, ADCY8, MGAT4D, TOPBP1, PPP1R8, AP1M2, AK7, GAR1, F13B, ZNF142, BCS1L, HADHB, HADHA, CALCR, EMC10,
GARIN5A, INHBE, KCNN1, NSMF, IL34, FBXO32, MRGPRG, WDR33, TMEM61, CEP135, ADIPOQ, GPHA2, PTP4A2, CDC42EP2, NUDT11, ACAD11, TMEM25, SCPEP1, SIX2, ERCC8, NDUFAF2, NCEH1, KRT17, MANF, AHCY,
CFAP90, ZFYVE19, ACSL5, RELA, AK3, RBFA, OR51E1, TMT1B, METRN, SNRNP25, SUPT20HL2, ZCCHC7, CATSPERG, ETFBKMT, BHLHA15, SLC4A3, MDM4, CCNB2, KLHDC7A, SELL, SNX32, FOCAD, ZFP36, DDX24, NOB1,
COX5A, SPG7, MOCOS, RASSF6, TCEANC, PIK3C2B, KLHL36, CC2D2A, TCAP, OR6C68, ATP5MK, WBP1L, KCNU1, ECT2L, OTOP3, GDI1, FRY, MTHFD2L, GBA1, CYP7A1, ZNF850, PGAP6, FBRSL1, NOL12, DIAPH2,
PPP1R42, EEF1AKMT1, KDM5D, ANKRD65, MFN2, FBXO42, NPRL2, ERCC4, QRSL1, RTN4IP1, DEFB121, CHRM5, BCAS1, OGT, SETD4, MRPL55, IQGAP1, PSTK, NMNAT3, PIRT, SLC8B1, TRPC4, BMP10, NCF4, OIT3,
PIP5KL1, LCE7A, ALKBH7, EFCAB10, SCAF1, NLRP9, CNGA1, PRND, GPR3, NME1, KCTD14, WDR86, RAD54B, MTERF4, KIFC3, PRSS50, DIP2A, CXXC5, BCLAF3, TXNDC11, DNAJC16, PLA2G4B, FGFR4, TIFAB, TTC3,
DEPP1, TAFAZZIN, APCS, RNF212B, ASAH1, NEBL, FNDC8, FADS6, SMIM22, RPP25, COX6C, KIF2C, POP7, MDH1B, FASTKD2, WDR4, NDUFV3, FOXJ3, CLEC5A, ENC1, FLII, GNPAT, FSAF1, PCDHA8, RAB11FIP5,
ARMC12, GPAM, GNG10, TNFSF10, DENND2D, RAB15, ITPA, TMEM47, SNPH, SKA2, WASH8P, OLIG3, PLEKHG6, CCDC196, KRR1, IQCB1, VPS39, TMEM131L, NAA40, ACY3, MAN2B1, LEPROT, ZP2, IFNAR1, TMEM68,
LIN9, NOA1, CYB5R5, PABPC3, VEGFB, FBLL1, AFF3, LSM10, OSER1, SCARB2, ACACB, CARNMT1, TNFRSF9, LRIG1, SH2B1, KCNQ2, OR52N1, BUB1B, DHRS13, TMOD4, TMEM129, EDNRA, POU1F1, TONSL, COQ9,
CIAPIN1, RSRP1, TANGO6, VTCN1, ROBO3, IGSF11, MUC6, DNER, AMBP, WDR5B, ANKRD61, YEATS2, LGI4, ARL2, GUCA2B, ALDH4A1, BTLA, SLFNL1, KLHL41, RBL1, CCR9, BZW2, SULT4A1, FKBP7, POLR2C,
NFE2L1, LTB, DPYSL3, NPVF, FITM1, COX7A2L, SLTM, MCM5, POU2AF1, PTPN3, RBM8A, EGR1, ZBTB32, NINJ2, VWA5B1, IZUMO2, PAH, EP300, GINS1, SLC12A7, ZFP28, CAMSAP3, SHLD1, CD47, FBLN5,
PSPC1, ADGRF1, KIF3B, OR1J4, GRB2, NAAA, CCDC70, LUC7L, ADCK2, ARL4C, NUP160, KTI12, MSMP, GYPC, TTC14, CD79B, H2AC19, ATP5ME, LCN10, PJVK, ZFPM1, ARHGAP1, PARD6A, RRAGD, KCTD20,
TOR1AIP1, PARVG, FREY1, MORN5, NDUFA8, GDPD4, REC114, TCTN2, PMVK, LDHAL6B, PTDSS2, PACS2, GPR26, UBE2M, USP45, STAT5A, ARHGEF7, NMU, PRKCQ, HMG20A, HYKK, ANXA9, EIF4EBP3, APBA2, PRPF4,
RRAGB, ANKLE1, ATP10A, SLC17A7, PTCD1, CPSF4, ACVRL1, CIDEA, ZDHHC23, TRAP1, GPR157, SLC25A14, TMEM171, GNGT2, PEBP1, DTHD1, OR51E2, SACS, FBXL13, PRELID3B, RNF168, ST3GAL4, CIPC, ACSL1, SERPINF1,
MPDU1, CMC1, RNASE9, GPN2, XDH, VPS28, TENT4B, EMC8, P3R3URF, FUCA1, NR2C1, ALX1, SNTB2, PLA2G2D, SULT6B1, ZNF77, TMEM120A, SREBF2, PHKG2, SLX4IP, MKKS, ZNF580, PLBD1, MPL, ANO6,
DHRS7B, ESCO2, AQP8, SLC1A5, UPF2, MTSS2, TPBGL, APOC4, RASAL3, LY6G6F, OR10K1, ARHGAP11A, TEKT5, TLE5, ERLIN1, PLEK2, IL15, MYO1H, OTUB2, TMT1A, RCSD1, SFTA2, CACYBP, GPHB5, PRDM10,
ALAS2, S100A13, S100A1, FOXRED1, TTF1, MIPEP, TALDO1, SMYD1, LRRC18, P2RY13, RANBP10, NYAP1, KRTAP4-1, CPB1, RSL24D1, TSTD1, BARHL1, KCNJ16, BCL3, F7, EDN2, NAV2, PDZD8, GARS1, SPATS2,
FILIP1L, IL1R2, CLYBL, ZFP2, PNLDC1, CLEC16A, MYL3, OLA1, ANKAR, TRIR, MAEA, NRM, MOB4, NPC1L1, AP1S3, TRAPPC12, HSPB9, ADH7, LDB3, UBE2J2, CPEB3, COX7A1, TBATA, TCEA3, GALK1,
CEMIP, GCG, LGALS7B, CDX4, CREBRF, HIBADH, EMP1, LNPEP, SLC2A12, CRISPLD2, HORMAD2, CHRD, FAM50A, BANK1, RGS18, IRF4, SPRTN, FBXO34, IFNAR2, ANO7, LEFTY1, CRLS1, LY6G6C, PTPN22, ARL15,
MED16, RPL7A, MED22, KRT5, MTFR2, TBL3, FTCD, RHOC, ODAD4, ZNF672, ZBTB47, PSME1, AADACL4, ASGR1, C1QL2, LOXHD1, SRP54, LAMC3, WDR49, GPATCH3, MAP3K20, DERA, FBXL18, BCL7A, PDE4A,
GLIPR1L1, MESP2, GRAMD2A, GATAD2B, SNRPF, NEUROG1, C1QTNF1, KRTAP3-3, KRT82, FBXO40, OOSP2, TPO, ZNF239, NKAIN3, MTX1, AURKB, CEBPZOS, ANKRD60, SNCA, PGM1, DIPK2A, TEX264, INTS1, EHMT2, CDK2AP2,
TBX6, SLC36A2, SCOC, LZTS2, ASTL, LTBP1, OR4D2, HEXB, UGCG, MAG, NRSN1, FAM13A, SARAF, VSX1, RBAK-RBAKDN, SPDYE21, CENPS-CORT, PFKL, RRP9, GPRC6A, DNALI1, GMPR, TACR2, GNB3, MLLT10,
PUS1, NDUFS4, SMIM47, COL14A1, ATAD3A, SAR1A, NUPR1, TDP1, RAB11FIP2, CFAP70, GUCA1B, RIC3, ETV1, NANOS3, UTP14C, CHMP6, HSD17B6, SUPT7L, DCSTAMP, OIP5, NUSAP1, NANOG, SELENOP, PTH1R, TMCO1,
SLC17A5, GDAP1, GALNT18, CDK5, TNNT3, GLB1L2, USP37, TRUB1, CLRN1, POU4F3, AP2B1, ZNF205, CNPY2, OR5AL1, ARPIN-AP3S2, SLC6A12, TMEM41B, MICOS13, GNB5, TIMM21, BRDT, LGR4, NANOS2, OR5M1, SELPLG,
LRRC38, MATCAP2, GMIP, MYOD1, H2BC1, TFF1, FLT3LG, DCST1, INKA2, P2RY6, ACOT4, HNRNPA0, SPTBN2, ZMAT1, TRAK2, AEBP1, OAF, PLCZ1, EPGN, MBIP, GGT6, ETFRF1, ZSWIM2, TTC23, TMUB2,
CRCP, ASL, CMTR1, VSIG8, SRI, UBOX5, FASTKD5, MUL1, H1-4, NOP2, TOX4, FAF1, SLC4A2, CASQ2, GEMIN6, CD151, FAM110D, ZNF23, ARHGAP40, CDH19, FARSA, SNAP47, BRIP1, PCDH1, DGKA,
SULT1C4, BIN2, FAHD2A, OR6K3, ERLN, TMEM100, ARL9, TRNAU1AP, PKN3, MSH2, LIAT1, SBSPON, CILP, SERPINH1, SLC8A2, DLL4, ZNF148, ILF3, NWD2, KCNJ14, NTMT1, GPCPD1, COLGALT1, CYLC2, PMPCA,
ENTR1, KCNE5, ADCY10, COMTD1, HID1, SCN1A, UBQLN1, SHBG, GTF3C4, AK8, OR51M1, CNOT11, YBX2, FLT1, DGKI, ZSCAN20, MYRFL, TGM3, GRIN2D, SF3B5, SORD, OTOP1, NUDT15, PCNX4, LEO1,
CCDC188, SUSD5, OR2A4, CDK19, GALNTL6, SH2D1B, PYM1, TNIK, GJC3, SLC35F6, EXOC6, RAI1, PIGO, OR56B4, DDX49, COPE, NUDT7, RGS9BP, TMEM179, SLC22A7, SACK1B, KLHL25, PCBD1, C8G, IQSEC3,
SUGP1, CCDC185, VWC2, KCNT1, STARD6, RAG2, PSME4, GNMT, ELAPOR1, CFAP97D1, VPREB1, CLHC1, RPS27A, OR6C1, CISD1, TMEM127, HEPHL1, IFIT1B, PHF20, DFFA, MEIOB, GCN1, RXRA, ADAP2, NDUFA6,
PGLS, USP22, GAS2L3, STARD3NL, CTSB, TTLL11, ZNF212, FBRS, PFAS, OSBP2, COX17, TAS2R40, ATP1A2, NDUFB2, FURIN, UBIAD1, GPR39, LCN9, RAMP1, POLE4, GPR171, TMEM268, DHX57, ZNF276, VPS9D1,
CD248, COLGALT2, HBQ1, CWH43, MKS1, RAB3A, ABCC10, BECN1, TCAF2, GPR12, ZDHHC11, ATL3, HERC6, HIF3A, PGAM5, RSPH6A, IL31RA, SIGLECL1, ASB6, OR5T3, WFDC3, DNTTIP1, OR2D3, CRK, KANK1,
RASSF10, COL5A3, KPNA2, PMCH, SLC19A2, IZUMO1, XPC, LSM3, A2M, WDSUB1, CEP170B, KLK13, RAET1G, RPL3L, WASL-DT, WDR76, NUDT18, TUBGCP6, ADCYAP1, VDR, CDCA8, ASIC2, MACROH2A1, GPX4, ARL2BP,
SDHA, CCDC127, ESRRA, MKNK1, PNMA6F, MAZ, PTPRQ, RBM48, TRAPPC11, TLK2, GPATCH2, SPATA17, SLC39A2, ABO, IL1A, GML, OLFM1, PATE1, KLHDC10, LRIT1, ATP6V1G3, TCF21, KCNMB1, KAZN, LMOD1,
TUSC2, CHMP2A, MORN3, MAB21L3, PRR12, RSBN1L, MEIOSIN, DPEP3, DLGAP3, ATOSB, MOV10, NDUFA1, KLHDC7B, MNDA, JAKMIP2, CRYBA2, AOC3, MTERF2, CSRNP1, SMYD4, EIF5, TAF15, UGT1A3, CUBN, FOXG1,
CCDC91, PNPO, FOXRED2, KNSTRN, GNPTAB, DRAM1, MERTK, RND2, ABCB8, TRIM6-TRIM34, DCAF1, LGALS4, CACNA2D4, KBTBD4, OTOG, CSHL1, OR10W1, TMEM86B, ZFP92, UHMK1, L1CAM, PELO, RSPH3, ZMAT3, OR5F1,
PSAPL1, GSDME, HELLS, OR4C11, RRAD, BRIX1, HMOX2, RCAN3, MAPK13, UBALD2, PRP4K, CSNK2A2, U2SURP, CSF1R, PRR36, CTRL, SOS1, UMOD, LTF, ZNF483, POU5F2, CALR, CCDC138, TMEM8B, SLC39A5,
WDR7, SLC67A2, ADAMTS1, NUP188, DOLK, ATP4B, OR6C76, FANCE, CTSA, TUBB, NDUFA5, ASB15, DBT, HYAL2, KHDC3L, RNF146, CFAP107, CCDC57, BORCS5, RSPH4A, C1D, RNF222, TRAF4, MS4A1, SPINT4,
KRT18, LHCGR, RFXAP, RPA3, UMAD1, RAB33B, OR52D1, RSAD1, MAFG, AGO4, ABCG5, STK4, YTHDF2, GOLGA8G, LMCD1, ZNF740, LGSN, CRABP1, MRPL34, PPP1R2C, TRMT9B, CSDC2, PPP6C, RAD23A, OR8U1,
RBM19, HSPA14, MSANTD7, EXO5, NOP10, ERAP1, PTPN20, SMPD4, TPCN2, SERPINA12, RNPS1, DCLK3, FERD3L, R3HDML, HELZ, HYDIN, GEMIN8, RACGAP1, PCDHB3, DNAAF6, SLC10A1, CRYGN, ACSM2B, NUP155, AASDH,
OAZ3, MRPL9, CDKL2, USP39, NIBAN1, CMTM5, SNX10, HAAO, CMBL, HRNR, ZCCHC9, NNMT, RFLNA, EGLN1, CASP8AP2, TOB2, PRKCSH, ENPP2, FNDC11, TBR1, OR8D1, LRIT3, MTAP, RNF185, BGN
